Organism: Rattus norvegicus
Source: Gene Ontology annotations
Aspect: molecular function
Evidence codes: IEA electronic annotation; ISO sequence orthology

Genes annotated directly (1):
- Gys1: enables, IEA; ISO

GO term: glycogen synthase activity, transferring glucose-1-phosphate
Catalysis of the reaction: UDP-glucose + (1,4)-alpha-D-glucosyl(n) = UMP + (1,4)-alpha-D-glucosyl(n)-glucose-1-phosphate.
Identifier: GO:0061547
Parent terms: is a transferase activity, transferring phosphorus-containing groups
